MALT lymphoma-associated translocation (MALT1)
Therapeutic Target Database, clinical trial target

Gene: MALT1
Synonyms: MALT lymphoma-associated translocation; Paracaspase
Class: Peptidase
EC number: EC 3.4.22.-
Function: Protease that enhances BCL10-induced activation of NF-kappa-B by mediating its cleavage. MALT1-dependent BCL10 cleavage plays an important role in T-cell antigen receptor-induced integrin adhesion. Involved in the induction of T helper 17 cells (Th17) differentiation. Cleaves RC3H1 and ZC3H12A in response to T-cell receptor (TCR) stimulation which releases their cooperatively repressed targets to promote Th17 cell differentiation (By similarity). Also mediates cleavage of N4BP1 in T-cells following TCR-mediated activation, leading to N4BP1 inactivation. Also has ubiquitin ligase activity: binds to TRAF6, inducing TRAF6 oligomerization and activation of its ligase activity.

Drugs by highest clinical status
Phase 1: JNJ-67856633
